Dicer1 (dicer 1, ribonuclease type III)
Mus musculus, ChIP-Atlas target genes

Method: ChIP-seq peaks within 1 kb of the transcription start site, averaged over public experiments; at most 1,000 genes are listed

Genes ranked by mean peak score (624):
Asmt, Pgk1, Rps29, Zfp268, Gm19428, Gm10406, Sspn, Clcn4, Dux, Sfi1, Zfp988, Vmn2r4, Gm3667, Oasl1, 2610042L04Rik, Spata31e2, Zfp990, Fyco1, Eef1a1, Fbxl14, H2bc4, H2ac6, Erdr1x, Zfp998, Zfp981,
Zfp980, Zfp985, Zfp982, Zfp979, Zfp984, Smarca5, Gm3500, Ppp2r5a, Thap1, Gm2897, Rex2, Gm33933, Saysd1, Gm2237, Parp2, Gm13271, H2bc7, H2ac7, E030030I06Rik, Gm3005, Rrs1, Ndufb3, Gm3636, Hycc2, Cacybp,
Gm3488, Gm5165, Fmo4, Zfp738, Zfp1008, Potefam3a, Gm51425, Gm3264, Zfp874b, Naa50, Ercc5, Duxbl1, Atp6v1a, Klhl20, Dynlt2a2, Dynlt2a3, Ermardl2, EU599041, Zfp991, Nufip2, Zfp184, Srp54c, Srp54b, Senp8, Myo9a,
Lrrc57, Haus2, Gucy1a2, Gm6712, Cdh7, Ipo5, Npm2, Nsfl1c, Potefam3b, Ankrd45, Potefam3e, Cspp1, Cops5, Zfp97, Gm3752, Gm2956, Epb41, Chordc1, Cep350, Btaf1, Slc25a17, Zfp960, Ugt1a7c, Dnajc15, Atf7,
Dars1, H3c15, H3c14, H2ac19, H2ac18, Bmpr2, Zfp958, Hnrnpc, Zfp948, Slco4c1, Polr3k, Ndufc2, Gorab, Gm3696, Zfp600, Mrps14, Trmt1l, Swt1, Hibch, Gm10033, Zfp729a, Mrpl22, Gm13286, Vcpip1, Rbm26,
Ctc1, Xpnpep3, St13, Rnaset2b, Rnaset2a, Phf10, Gm3173, Fam222b, Zfp941, Zfp426, Utp25, Trmt10a, Stau2, Slc35f4, Sgtb, Sdc2, Rab3gap1, Ptpn13, Nln, Nat10, Mttp, Mpzl3, Micu3, H2bc13, H2ac13,
Tcte3, Nicn1, Ermardl1, Gm3411, Rbm39, Rasal2, Nup58, Nab1, Gm3739, Nedd8, Gmpr2, Ccdc181, Septin2, Nsun7, Hdlbp, Brk1, Tcim, Map1a, Mcmdc2, H1f7, Fh1, Lamc1, Trim26, Tpd52l1, Thoc1,
Sesn3, Pcmtd1, Hectd2, H3c3, Gm14325, Fah, Braf, Boll, Ap3s2, Matcap2, Tpp2, Pibf1, Gm21083, Dis3, Arf4, Tmem181a, Mphosph8, Mettl18, Enah, BC055324, Rpgrip1l, Rfx7, Ica1l, Fto, Drc1,
Clgn, Ufc1, Tnfsf13b, Sec24c, Mettl17, Crygb, Amn1, Aaas, Wdr37, Slc19a3, Nelfa, Fnta, Slc35f5, Eloc, Mrps9, Ecrg4, Ap3m2, Hjurp, Dhrs4, A730008H23Rik, Vegfc, Ugt1a5, Tnfaip8, Slc35g2, Rab39a,
Pter, Pdcl, Nudt5, Hibadh, Hesx1, H3c7, H2bc9, Gm46430, Galntl6, Exoc5, Cdc123, Ccdc150, BC030500, Asrgl1, Ap5m1, Rpl15, Nkiras1, Nek1, Med31, 4930563E22Rik, Rbfox2, Calr3, 1700030K09Rik, H2bc8, H2ac8,
Gm32856, Btbd9, Tsnaxip1, Ranbp10, Oxa1l, Il17re, Ganab, Cd46, Ncstn, Dedd, Copa, Zfp444, Ptprn, Epb41l5, Cystm1, Cd244a, Usp38, Ubb, Tor1aip2, Tor1aip1, Crygd, Aff3, Zfp936, Wdhd1, Socs4,
Fbxo25, Elk4, Cep85, Alad, Timm17a, Tdrd5, Sp110, Sf3b3, Rnf139, Cog4, Coa6, Ankfy1, 1700024G13Rik, Zfp286, Washc2, Ugt1a8, Tph2, Suz12, Snrnp200, Serpini1, Rida, Rabgap1l, Pop1, Pigf, Phlpp2,
Pdcd10, Pam, Nck1, Ift140, Hspa5, H2bc24, H2bc6, H2bc23, H2ac24, H2ac23, Gigyf2, Eml6, Dclk1, Dars2, Cript, Cenpu, AB010352, A830018L16Rik, 1810024B03Rik, Tpr, Siah1a, Raet1d, Odr4, Gm7609, Fam162a,
Dhrs7b, Cryga, Cdc14a, Mix23, Rbm5, Oprk1, Ermard, Tnrc6b, Chpt1, Ankzf1, Tatdn3, Nsl1, Tmt1a2, Methig1, H2bc12, H2ac12, Atp5mc2, Ankrd44, Acin1, 1700123O20Rik, Zfp87, Troap, Rfc4, Pde6d, Nufip1,
Gpalpp1, Gm53057, Crnkl1, Cops7b, Cfap61, Zfp14, Ugdh, Rhebl1, Piwil2, Ncapd2, Mrpl51, Dis3l2, Wipi1, Rpl3, Rpap2, Glmn, Cox20, Anxa7, Slf2, Ppp1r7, Pask, Nfe2l1, Col4a4, Col4a3, Cfap126,
Polr1has, Polr1h, Zfp281, Ube2e1, Trim52, Timm21, Sltm, Rnf17, Rbbp9, Polk, Pak5, Nxph2, Nfat5, Nbeal1, Morc2b, Mageb3, Kcnj2, Kbtbd6, Itgbl1, Gm36298, Gm21814, Gm13290, Gm13289, Gm13285, Fbxo15,
Fam120b, Etfbkmt, Ctdspl2, Cert1, Cdh20, Ccdc174, Arfip1, Aldoc, Akap11, Zfp712, Zfp384, Rusc2, Hars2, Hars1, Dcaf6, Bst1, Sctr, Raet1e, Raet1c, Raet1b, Nsa2, Mtmr9, Gfm2, Cdc5l, Cfap263,
Atf6, 2310030G06Rik, Trak2, Slc25a30, Rnf2, Hdhd3, Cgas, Ankrd37, Sdcbp2, Mrpl44, Ier5, Gulp1, Zfp1001, Atosa, Ddx19b, Ddx18, Cep55, Ngdn, Fmn2, Eprs1, Olfml2b, Idh1, Cfap74, Trappc11, Sp140,
Smndc1, Rwdd4a, Rpl37a, Noc3l, Kat6b, Fzd3, Dnah8, Coq10b, Cflar, Zscan26, Zfp715, Zbtb6, Srek1ip1, Slc16a10, Shtn1, Selenok, Sco1, Rsad2, Rbks, Rad51ap1, Mal2, Mak16, Lepr, Ints9, Hmbox1,
Gpbp1l1, Gm40035, Gm38396, Gm3604, Gm10778, Eya3, Esyt2, Efcab11, Dock9, Ferry3, Cwc27, Cfap206, Babam2, BC031181, Ankar, Adprm, Cep15, Zfp617, Zfp472, Zfp119b, Ubxn8, Rsph9, Elobl, Dyrk2, Dcp1a,
D2hgdh, Ap4e1, Agpat5, Tex50, Ints10, Ern1, Accs, Zfp169, Tarbp1, Spats2l, Slco5a1, Nmnat2, Golph3, Esd, Eif2s2, Paqr5, Dync2li1, Zfp597, Xpo4, Tctn3, LOC102633783, Inip, Hbq1b, Entpd1, Trappc10,
Tfdp2, Knstrn, Gm2832, Fam161a, Dhx32, Cap1, Zfp420, Unc13c, Ttbk2, Sppl2a, Sorbs2, Slc16a1, Pdhb, Neto2, Mterf2, Lck, Hus1b, H1f2, Gm12258, Ccdc39, Ankrd26, Cab39, Atp2a2, Ablim3, Syt14,
Fn3krp, Cyp4v3, Wdr5b, Rad54l, Rab29, Poln, Ogfod1, Nudt21, Haus3, Ascl5, Stmn3, Pom121l2, Bzw2, Ankmy2, Zfp934, Zfp882, Rpl30, Psmd4, Nucleolin, Kbtbd7, Capstert, Tcea1, Rsu1, Rps6kc1, Fam117a,
Erich1, Cxadr, Cnot8, Zfp944, Zfp825, Zfp758, Zfp563, Zfp119a, Wdr3, Tube1, Tstd3, Nuf2, Ncoa4, Mns1, Fcrlb, Fam229b, Chfr, Slc7a8, Pbk, Ccnt1, Ssrp1, Ints6, Zfp870, Trim7, Rps5,
Rabgef1, Pdcd11, Edc4, Atp5mk, Add1, Zfp1006, Chchd2l2, Vdac2, Slc25a42, Serac1, Gtf2h5, Brd7, Wdpcp, Uchl5, Ro60, Pcdhb1, Mdh1, Polr3b, Tnrc6a, Pax3, Axl, Pou5f1, Ins2, Ins1
